Set: PMC10134351-CAM4-12-9024-s014.xlsx-Down-TABLE S3 Differential Expression Genes DEGs Identified By Using The RRA Software Package
Species: Homo sapiens
Database: Enrichr library Rummagene signatures
Study: PMC10134351
Set type: gene sets mined from supplementary tables of open-access papers
Resource: https://rummagene.com/

Labelled down (104):
COL6A3 GPR50 CDS1 PTX3 HOXD11 NEIL3 MMP10 PLA2G4A PDGFD MLH1 MEST NDNF KRT24 CCN3 ADGRL4 PMP2 CYFIP2 SLC27A6 PSTPIP2 DLX5 TCF4 EPHA7 FABP4 CKMT1A ERBB4
HLA-DMB MEIS1 EPM2AIP1 LIN28A PRRX2 CYP26A1 GAL EOLA2 LGR5 CDH2 PELI2 UBB SOSTDC1 MAP7 IRS4 ARMCX2 CDH10 ACTG2 GPX1 BEX4 RADX PDGFRL CDH17 LMO4 SLITRK3
STXBP5L RBM47 NOVA1 CKMT1B DEPTOR MMP3 LCN2 HBA2 ID2 GPM6A BTG1 ATP8A1 PIK3R3 GOLIM4 APOM CCND2 ELMO1 GALNT13 BEX1 MID1 HSPB1 SC5D RGS5 LBP BEX2
RNF128 TNFRSF14 NEFL ACKR3 OCA2 ANK3 GLUL LRRTM4 LIN28B C5 F2RL1 TSPAN7 BRINP3 MEF2C SLIT2 EOLA1 ANKRD22 ACTA2 NRN1 RGS16 AMBN HOXD10 ARHGEF6 PTPRR COL11A1
CLIP3 TSPAN8 SNCA HBA1
